Organism: Homo sapiens
Source: Harmonizome dataset ENCODE Transcription Factor Targets (part 1 of 4)
Set type: transcription factor
Association: target gene-transcription factor associations by binding of transcription factor near transcription start site of gene
Measurement: transcription factor DNA-binding by ChIP-seq

Genes (10929):
A1BG, A1BG-AS1, A1CF, A2M, A2ML1, A4GALT, AAA1, AAAS, AACS, AACSP1, AADACL2, AADACL3, AADAT, AAGAB, AAK1, AAMDC, AAMP, AANAT, AAR2, AARD, AARS1, AARS2, AARSD1, AASDH, AASDHPPT,
AASS, AATF, ABAT, ABCA1, ABCA11P, ABCA12, ABCA15P, ABCA17P, ABCA2, ABCA3, ABCA5, ABCA6, ABCA7, ABCB10, ABCB11, ABCB4, ABCB6, ABCB7, ABCB8, ABCB9, ABCC1, ABCC10, ABCC11, ABCC13, ABCC2,
ABCC3, ABCC4, ABCC5, ABCC8, ABCD1, ABCD2, ABCD3, ABCD4, ABCE1, ABCF2, ABCF3, ABCG1, ABCG2, ABCG4, ABCG5, ABCG8, ABHD1, ABHD10, ABHD11, ABHD12, ABHD12B, ABHD13, ABHD14A, ABHD14A-ACY1, ABHD14B,
ABHD15, ABHD16B, ABHD17A, ABHD17B, ABHD17C, ABHD18, ABHD2, ABHD3, ABHD4, ABHD5, ABHD6, ABHD8, ABI1, ABI2, ABI3, ABITRAM, ABL1, ABL2, ABLIM1, ABLIM2, ABLIM3, ABO, ABR, ABRA, ABRACL,
ABRAXAS1, ABRAXAS2, ABT1, ABTB1, ABTB2, ABTB3, ACAA1, ACAA2, ACACA, ACACB, ACAD10, ACAD11, ACAD8, ACAD9, ACADL, ACADM, ACADS, ACADSB, ACADVL, ACAN, ACAP1, ACAP2, ACAP3, ACAT1, ACAT2,
ACBD3, ACBD4, ACBD5, ACBD6, ACBD7, ACCS, ACD, ACE, ACER1, ACER2, ACER3, ACHE, ACIN1, ACKR2, ACKR3, ACKR5, ACLY, ACMSD, ACO1, ACO2, ACOT1, ACOT11, ACOT12, ACOT13, ACOT2,
ACOT4, ACOT7, ACOT8, ACOT9, ACOX1, ACOX2, ACOX3, ACOXL, ACP1, ACP2, ACP3, ACP5, ACP6, ACRBP, ACRV1, ACSBG1, ACSBG2, ACSF2, ACSF3, ACSL1, ACSL3, ACSL4, ACSL5, ACSL6, ACSM1,
ACSM3, ACSM4, ACSM6, ACSS1, ACSS2, ACSS3, ACTA1, ACTA2, ACTB, ACTC1, ACTG1, ACTG2, ACTL10, ACTL6A, ACTL6B, ACTL7A, ACTL7B, ACTL8, ACTL9, ACTMAP, ACTN1, ACTN2, ACTN3, ACTN4, ACTR10,
ACTR1A, ACTR1B, ACTR2, ACTR3, ACTR3B, ACTR3C, ACTR5, ACTR6, ACTR8, ACTRT3, ACVR1, ACVR1B, ACVR1C, ACVR2A, ACVR2B, ACVRL1, ACY1, ACY3, ACYP1, ACYP2, ADA, ADA2, ADAD1, ADAD2, ADAM10,
ADAM11, ADAM12, ADAM15, ADAM17, ADAM18, ADAM19, ADAM1A, ADAM2, ADAM22, ADAM23, ADAM28, ADAM30, ADAM33, ADAM3A, ADAM5, ADAM8, ADAM9, ADAMTS1, ADAMTS10, ADAMTS12, ADAMTS13, ADAMTS14, ADAMTS15, ADAMTS17, ADAMTS18,
ADAMTS19, ADAMTS2, ADAMTS20, ADAMTS3, ADAMTS4, ADAMTS5, ADAMTS6, ADAMTS7, ADAMTS8, ADAMTS9, ADAMTS9-AS2, ADAMTSL2, ADAMTSL3, ADAMTSL4, ADAMTSL5, ADAP1, ADAP2, ADAR, ADARB1, ADARB2, ADAT1, ADAT2, ADAT3, ADCK1, ADCK2,
ADCK5, ADCY1, ADCY10, ADCY2, ADCY3, ADCY4, ADCY5, ADCY6, ADCY7, ADCY8, ADCY9, ADCYAP1, ADCYAP1R1, ADD1, ADD2, ADD3, ADGB, ADGRA1, ADGRA2, ADGRA3, ADGRB1, ADGRB2, ADGRB3, ADGRD1, ADGRD2,
ADGRE2, ADGRE4P, ADGRE5, ADGRF2P, ADGRF3, ADGRF4, ADGRF5, ADGRG1, ADGRG2, ADGRG3, ADGRG5, ADGRG6, ADGRG7, ADGRL1, ADGRL2, ADGRL4, ADGRV1, ADH4, ADH5, ADH6, ADHFE1, ADI1, ADIG, ADIPOQ, ADIPOR1,
ADIPOR2, ADIRF, ADISSP, ADK, ADM, ADM2, ADM5, ADNP, ADNP2, ADO, ADORA1, ADORA2A, ADORA2A-AS1, ADORA2B, ADORA3, ADPGK, ADPRH, ADPRHL1, ADPRM, ADPRS, ADRA1A, ADRA1B, ADRA1D, ADRA2A, ADRA2B,
ADRA2C, ADRB1, ADRB2, ADRB3, ADRM1, ADSL, ADSS1, ADSS2, ADTRP, AEBP1, AEBP2, AEN, AFAP1, AFAP1-AS1, AFAP1L1, AFAP1L2, AFDN, AFDN-DT, AFF1, AFF2, AFF4, AFG1L, AFG3L1P, AFG3L2, AFMID,
AFP, AFTPH, AGA, AGAP1, AGAP11, AGAP2, AGAP3, AGAP7P, AGBL1, AGBL2, AGBL3, AGBL4, AGBL5, AGER, AGFG1, AGFG2, AGGF1, AGK, AGL, AGMAT, AGO1, AGO2, AGO3, AGO4, AGPAT1,
AGPAT2, AGPAT3, AGPAT4, AGPAT5, AGPS, AGR2, AGRN, AGT, AGTPBP1, AGTR1, AGTRAP, AGXT, AHCTF1, AHCY, AHCYL1, AHCYL2, AHDC1, AHI1, AHI1-DT, AHNAK, AHNAK2, AHR, AHRR, AHSA1, AHSA2P,
AHSG, AHSP, AIDA, AIF1L, AIFM1, AIFM2, AIFM3, AIG1, AIM2, AIMP1, AIMP2, AIP, AIPL1, AIRE, AIRIM, AJAP1, AJM1, AJUBA, AK1, AK2, AK3, AK4, AK5, AK7, AK8,
AK9, AKAIN1, AKAP1, AKAP10, AKAP11, AKAP12, AKAP13, AKAP14, AKAP17A, AKAP19, AKAP5, AKAP6, AKAP7, AKAP8, AKAP8L, AKAP9, AKIP1, AKIRIN1, AKIRIN2, AKNA, AKNAD1, AKR1A1, AKR1B1, AKR1B10, AKR1B15,
AKR1C1, AKR1C8, AKR1D1, AKR1E2, AKR7A2, AKR7A3, AKT1, AKT1S1, AKT2, AKTIP, ALAD, ALAS1, ALB, ALCAM, ALDH16A1, ALDH18A1, ALDH1A2, ALDH1A3, ALDH1B1, ALDH1L1, ALDH1L2, ALDH2, ALDH3A1, ALDH3A2, ALDH3B1,
ALDH4A1, ALDH5A1, ALDH6A1, ALDH7A1, ALDH9A1, ALDOA, ALDOB, ALDOC, ALG1, ALG10, ALG10B, ALG11, ALG12, ALG13, ALG14, ALG2, ALG3, ALG5, ALG6, ALG8, ALG9, ALK, ALKAL1, ALKAL2, ALKBH1,
ALKBH2, ALKBH3, ALKBH4, ALKBH5, ALKBH6, ALKBH7, ALKBH8, ALLC, ALMS1, ALOX12, ALOX12P2, ALOX15, ALOX15B, ALOX15P1, ALOX5, ALOX5AP, ALOXE3, ALPI, ALPK3, ALPL, ALS2, ALS2CL, ALX1, ALX3, ALX4,
ALYREF, AMACR, AMBP, AMD1, AMDHD1, AMDHD2, AMER1, AMER2, AMER3, AMFR, AMH, AMHR2, AMIGO1, AMIGO2, AMIGO3, AMMECR1L, AMN, AMN1, AMOT, AMOTL1, AMOTL2, AMPD2, AMPD3, AMPH, AMT,
AMZ1, AMZ2, AMZ2P1, ANAPC1, ANAPC10, ANAPC11, ANAPC13, ANAPC15, ANAPC16, ANAPC2, ANAPC4, ANAPC5, ANAPC7, ANG, ANGEL1, ANGEL2, ANGPT1, ANGPT2, ANGPT4, ANGPTL1, ANGPTL2, ANGPTL4, ANGPTL5, ANGPTL6, ANGPTL8,
ANK1, ANK2, ANK3, ANKAR, ANKDD1A, ANKEF1, ANKFY1, ANKH, ANKHD1, ANKHD1-EIF4EBP3, ANKIB1, ANKK1, ANKLE1, ANKLE2, ANKMY1, ANKMY2, ANKRA2, ANKRD1, ANKRD10, ANKRD11, ANKRD12, ANKRD13A, ANKRD13B, ANKRD13C, ANKRD13C-DT,
ANKRD13D, ANKRD16, ANKRD17, ANKRD18A, ANKRD18B, ANKRD18DP, ANKRD19P, ANKRD2, ANKRD20A11P, ANKRD20A4P, ANKRD20A8P, ANKRD22, ANKRD23, ANKRD24, ANKRD26, ANKRD26P3, ANKRD27, ANKRD28, ANKRD29, ANKRD30BL, ANKRD30BP2, ANKRD31, ANKRD33, ANKRD33B, ANKRD34A,
ANKRD34B, ANKRD34C, ANKRD35, ANKRD36, ANKRD36B, ANKRD36BP2, ANKRD37, ANKRD39, ANKRD40, ANKRD40CL, ANKRD42, ANKRD44, ANKRD45, ANKRD46, ANKRD49, ANKRD50, ANKRD52, ANKRD53, ANKRD54, ANKRD55, ANKRD6, ANKRD63, ANKRD65, ANKRD9, ANKS1A,
ANKS1B, ANKS3, ANKS4B, ANKS6, ANKZF1, ANLN, ANO1, ANO10, ANO2, ANO3, ANO5, ANO6, ANO8, ANO9, ANOS1, ANP32A, ANP32A-IT1, ANP32B, ANP32E, ANPEP, ANTKMT, ANTXR1, ANTXR2, ANTXRL, ANXA11,
ANXA2, ANXA2P2, ANXA2R, ANXA3, ANXA4, ANXA5, ANXA6, ANXA7, ANXA9, AOC3, AOC4P, AOPEP, AOX1, AP1AR, AP1B1, AP1G1, AP1G2, AP1M1, AP1M2, AP1S1, AP1S2, AP1S3, AP2A1, AP2A2, AP2B1,
AP2M1, AP2S1, AP3B1, AP3B2, AP3D1, AP3M1, AP3M2, AP3S1, AP3S2, AP4B1, AP4E1, AP4M1, AP4S1, AP5M1, AP5S1, AP5Z1, APAF1, APBA1, APBA2, APBA3, APBB1, APBB1IP, APBB2, APBB3, APC,
APC2, APCDD1, APCDD1L, APEH, APEX1, APEX2, APH1A, APH1B, API5, APIP, APLF, APLN, APLNR, APLP1, APLP2, APMAP, APOA1, APOA2, APOA4, APOA5, APOB, APOBEC2, APOBEC3B, APOBEC3C, APOBEC3D,
APOBEC3F, APOBEC3G, APOBEC3H, APOBR, APOC1, APOC1P1, APOC2, APOC3, APOC4, APOC4-APOC2, APOD, APOE, APOF, APOH, APOL1, APOL2, APOL5, APOL6, APOLD1, APOM, APOO, APOOL, APP, APPBP2, APPL1,
APPL2, APRG1, APRT, APTX, AQP10, AQP11, AQP3, AQP4-AS1, AQP5, AQP7, AQP8, AQR, AR, ARAF, ARAP1, ARAP2, ARAP3, ARB2A, ARC, ARCN1, AREL1, ARF1, ARF3, ARF4, ARF5,
ARF6, ARFGAP1, ARFGAP2, ARFGAP3, ARFGEF1, ARFGEF2, ARFGEF3, ARFIP1, ARFIP2, ARFRP1, ARG1, ARG2, ARGFXP2, ARGLU1, ARHGAP1, ARHGAP10, ARHGAP11A, ARHGAP11B, ARHGAP12, ARHGAP15, ARHGAP17, ARHGAP18, ARHGAP19, ARHGAP19-SLIT1, ARHGAP20,
ARHGAP21, ARHGAP22, ARHGAP24, ARHGAP26, ARHGAP27, ARHGAP27P1, ARHGAP28, ARHGAP29, ARHGAP30, ARHGAP31, ARHGAP33, ARHGAP36, ARHGAP4, ARHGAP40, ARHGAP42, ARHGAP44, ARHGAP45, ARHGAP5, ARHGAP5-AS1, ARHGAP6, ARHGAP9, ARHGDIA, ARHGDIG, ARHGEF1, ARHGEF10,
ARHGEF11, ARHGEF12, ARHGEF15, ARHGEF16, ARHGEF17, ARHGEF18, ARHGEF19, ARHGEF2, ARHGEF25, ARHGEF26, ARHGEF26-AS1, ARHGEF28, ARHGEF3, ARHGEF33, ARHGEF37, ARHGEF38, ARHGEF39, ARHGEF4, ARHGEF40, ARHGEF6, ARHGEF9, ARID1A, ARID1B, ARID2, ARID3A,
ARID3B, ARID3C, ARID4A, ARID4B, ARID5A, ARID5B, ARIH1, ARIH2, ARIH2OS, ARK2N, ARL1, ARL10, ARL11, ARL13B, ARL14EP, ARL15, ARL16, ARL2, ARL2-SNX15, ARL2BP, ARL3, ARL4A, ARL4C, ARL4D, ARL5A,
ARL5B, ARL5C, ARL6, ARL6IP1, ARL6IP4, ARL6IP5, ARL6IP6, ARL8A, ARL8B, ARL9, ARMC1, ARMC10, ARMC12, ARMC2, ARMC3, ARMC5, ARMC6, ARMC7, ARMC8, ARMC9, ARMCX1, ARMCX2, ARMCX3, ARMCX4, ARMCX5,
ARMCX5-GPRASP2, ARMCX6, ARMH1, ARMH3, ARMH4, ARNT, ARNT2, ARPC1A, ARPC1B, ARPC2, ARPC3, ARPC4, ARPC4-TTLL3, ARPC5, ARPC5L, ARPIN, ARPIN-AP3S2, ARPP19, ARRB1, ARRB2, ARRDC1, ARRDC1-AS1, ARRDC2, ARRDC3, ARRDC4,
ARRDC5, ARSA, ARSB, ARSD, ARSF, ARSI, ARSJ, ARSK, ARSL, ART1, ART3, ART4, ART5, ARTN, ARV1, ARVCF, ARX, AS3MT, ASAH1, ASAH2, ASAH2B, ASAP1, ASAP2, ASAP3, ASB1,
ASB10, ASB13, ASB16, ASB16-AS1, ASB3, ASB6, ASB7, ASB8, ASCC1, ASCC2, ASCC3, ASCL1, ASCL2, ASCL4, ASF1A, ASF1B, ASGR1, ASGR2, ASH1L, ASH2L, ASIC1, ASIC2, ASIC3, ASIC4, ASL,
ASMT, ASNS, ASNSD1, ASPDH, ASPH, ASPHD1, ASPHD2, ASPM, ASPNAT, ASPRV1, ASPSCR1, ASRGL1, ASS1, ASTE1, ASTL, ASTN1, ASTN2, ASXL1, ASXL2, ASXL3, ASZ1, ATAD1, ATAD2, ATAD2B, ATAD3A,
ATAD3B, ATAD5, ATCAY, ATE1, ATF1, ATF2, ATF3, ATF4, ATF5, ATF6, ATF6B, ATF7, ATF7IP, ATF7IP2, ATG10, ATG101, ATG12, ATG13, ATG14, ATG16L1, ATG16L2, ATG2A, ATG2B, ATG3, ATG4A,
ATG4B, ATG4C, ATG4D, ATG5, ATG7, ATG9A, ATG9B, ATIC, ATL1, ATL2, ATL3, ATM, ATMIN, ATN1, ATOH1, ATOH7, ATOH8, ATOSA, ATOSB, ATOX1, ATP10A, ATP10B, ATP10D, ATP11A, ATP11B,
ATP12A, ATP13A1, ATP13A2, ATP13A5, ATP1A1, ATP1A1-AS1, ATP1A2, ATP1A3, ATP1B1, ATP1B2, ATP1B3, ATP1B4, ATP2A1, ATP2A2, ATP2A3, ATP2B2, ATP2B4, ATP2C1, ATP2C2, ATP4B, ATP5F1A, ATP5F1B, ATP5F1C, ATP5F1D, ATP5F1E,
ATP5IF1, ATP5MC1, ATP5MC2, ATP5MC3, ATP5ME, ATP5MF, ATP5MF-PTCD1, ATP5MG, ATP5MGL, ATP5MJ, ATP5PB, ATP5PD, ATP5PF, ATP5PO, ATP6AP1, ATP6AP1L, ATP6AP2, ATP6V0A1, ATP6V0A2, ATP6V0A4, ATP6V0B, ATP6V0C, ATP6V0CP3, ATP6V0D1, ATP6V0E1,
ATP6V0E2, ATP6V1A, ATP6V1B1, ATP6V1B2, ATP6V1C1, ATP6V1C2, ATP6V1D, ATP6V1E1, ATP6V1F, ATP6V1G1, ATP6V1G2, ATP6V1H, ATP7A, ATP7B, ATP8A1, ATP8A2, ATP8B1, ATP8B2, ATP8B3, ATP8B4, ATP9A, ATP9B, ATPAF1, ATPAF2, ATPSCKMT,
ATR, ATRAID, ATRIP, ATRN, ATRNL1, ATRX, ATXN1, ATXN10, ATXN1L, ATXN2, ATXN2L, ATXN3, ATXN7, ATXN7L1, ATXN7L2, ATXN7L3, ATXN7L3B, ATXN8OS, AUH, AUNIP, AUP1, AURKA, AURKAIP1, AURKAP1, AURKB,
AURKC, AUTS2, AVEN, AVIL, AVL9, AVP, AVPI1, AVPR1A, AVPR1B, AVPR2, AXDND1, AXIN1, AXIN2, AXL, AZGP1, AZI2, AZIN1, AZIN2, AZU1, B2M, B3GALNT1, B3GALNT2, B3GALT1, B3GALT2, B3GALT4,
B3GALT5-AS1, B3GALT6, B3GAT1, B3GAT1-DT, B3GAT2, B3GAT3, B3GLCT, B3GNT1, B3GNT2, B3GNT3, B3GNT4, B3GNT5, B3GNT6, B3GNT8, B3GNT9, B4GALNT1, B4GALNT2, B4GALNT3, B4GALNT4, B4GALT1, B4GALT2, B4GALT3, B4GALT4, B4GALT5, B4GALT6,
B4GALT7, B9D1, B9D2, BAALC, BAALC-AS2, BABAM1, BABAM2, BACC1, BACE1, BACE2, BACH1, BACH2, BAD, BAG1, BAG2, BAG3, BAG4, BAG5, BAGE, BAGE2, BAGE3, BAGE4, BAGE5, BAHCC1, BAHD1,
BAIAP2, BAIAP2L1, BAIAP2L2, BAIAP3, BAK1, BAMBI, BANF1, BANK1, BANP, BAP1, BARD1, BARHL1, BARHL2, BARX1, BARX2, BASP1, BASP1-AS1, BATF, BATF2, BATF3, BAX, BAZ1A, BAZ1B, BAZ2A, BAZ2B,
BBC3, BBIP1, BBLN, BBOF1, BBS1, BBS10, BBS12, BBS2, BBS4, BBS5, BBS7, BBS9, BBX, BCAM, BCAN, BCAP29, BCAP31, BCAR1, BCAR3, BCAS1, BCAS2, BCAS3, BCAS4, BCAT1, BCAT2,
BCCIP, BCDIN3D, BCKDHA, BCKDHB, BCKDK, BCL10, BCL11A, BCL11B, BCL2, BCL2A1, BCL2L1, BCL2L10, BCL2L11, BCL2L12, BCL2L13, BCL2L14, BCL2L2, BCL2L2-PABPN1, BCL3, BCL6, BCL6B, BCL7A, BCL7B, BCL7C, BCL9,
BCL9L, BCLAF1, BCO2, BCOR, BCORL1, BCR, BCRP2, BCRP3, BCS1L, BDH1, BDH2, BDKRB2, BDNF, BDNF-AS, BDP1, BEAN1, BECN1, BEGAIN, BEND2, BEND3, BEND4, BEND5, BEND6, BEST1, BEST2,
BEST3, BEST4, BET1, BET1L, BEX1, BEX2, BEX3, BEX4, BEX5, BFAR, BFSP1, BFSP2, BGLAP, BGN, BHLHA15, BHLHA9, BHLHE22, BHLHE23, BHLHE40, BHLHE41, BHMT, BHMT2, BICC1, BICD1, BICD2,
BICDL1, BICDL3P, BICRA, BID, BIK, BIN1, BIN2, BIN3, BIRC2, BIRC3, BIRC5, BIRC6, BIRC7, BIVM, BKGD, BLCAP, BLM, BLMH, BLNK, BLOC1S1, BLOC1S1-RDH5, BLOC1S2, BLOC1S3, BLOC1S4, BLOC1S5,
BLOC1S5-TXNDC5, BLOC1S6, BLTP2, BLVRA, BLVRB, BLZF1, BMAL1, BMAL2, BMERB1, BMF, BMI1, BMP1, BMP2, BMP2K, BMP3, BMP4, BMP6, BMP7, BMP8A, BMP8B, BMPER, BMPR1A, BMPR1B, BMPR2, BMS1,
BMS1P4, BMX, BNC1, BNC2, BNIP1, BNIP2, BNIP3, BNIP3L, BNIP5, BNIPL, BOC, BOD1, BOD1L1, BOK, BOK-AS1, BOLA1, BOLA3, BOLA3-DT, BOLL, BOP1, BORA, BORCS5, BORCS6, BORCS7, BORCS7-ASMT,
BORCS8, BORCS8-MEF2B, BPESC1, BPGM, BPHL, BPI, BPIFA1, BPIFA4P, BPIFB1, BPIFB2, BPIFB4, BPIFB6, BPNT1, BPNT2, BPTF, BRAF, BRAP, BRAT1, BRCA1, BRCA2, BRCC3, BRD1, BRD10, BRD3, BRD3OS,
BRD7, BRD7P3, BRD8, BRD9, BRDT, BRF1, BRF2, BRI3, BRI3BP, BRICD5, BRINP1, BRINP2, BRINP3, BRIP1, BRIX1, BRK1, BRME1, BRMS1, BRMS1L, BROX, BRPF1, BRPF3, BRSK1, BRSK2, BRWD1,
BRWD1-AS1, BRWD3, BSCL2, BSDC1, BSG, BSN, BSN-DT, BSND, BSPRY, BST2, BSX, BTAF1, BTBD1, BTBD10, BTBD17, BTBD19, BTBD2, BTBD3, BTBD6, BTBD7, BTBD8, BTBD9, BTC, BTD, BTF3,
BTF3L4, BTG1, BTG2, BTG3, BTG4, BTK, BTN1A1, BTN2A1, BTN2A2, BTN2A3P, BTN3A1, BTN3A2, BTNL8, BTNL9, BTRC, BUB1, BUB1B, BUB3, BUD13, BUD31, BYSL, BZW1, BZW2, C10orf53, C10orf55,
C10orf62, C10orf67, C10orf71, C10orf88, C10orf95, C11orf16, C11orf21, C11orf24, C11ORF48, C11orf52, C11orf58, C11orf65, C11orf68, C11orf71, C11orf86, C11orf87, C11orf91, C11orf96, C12orf42, C12orf43, C12orf56, C12orf57, C12orf60, C12orf71, C12orf75,
C12orf76, C14orf119, C14orf132, C14orf180, C14orf39, C14orf93, C15orf32, C15orf40, C15orf61, C15orf62, C16orf46, C16orf82, C16orf86, C16orf89, C16orf95, C16orf96, C17orf100, C17orf107, C17orf58, C17orf75, C18ORF21, C18orf32, C18orf54, C18orf63, C19orf12,
C19orf25, C19orf33, C19orf44, C19orf47, C19orf48P, C19orf53, C19orf73, C19orf81, C1D, C1GALT1, C1GALT1C1, C1orf115, C1orf116, C1orf122, C1orf159, C1orf174, C1orf198, C1orf21, C1orf210, C1orf216, C1orf220, C1orf35, C1orf50, C1orf52, C1orf53,
C1orf54, C1orf56, C1orf74, C1orf87, C1orf94, C1QB, C1QBP, C1QL1, C1QL2, C1QL3, C1QL4, C1QTNF1, C1QTNF2, C1QTNF3, C1QTNF4, C1QTNF5, C1QTNF6, C1R, C1RL, C1RL-AS1, C1S, C20orf144, C20orf173, C20orf202, C20orf203,
C20orf204, C20orf96, C21orf58, C21orf91, C22orf15, C22orf23, C22orf39, C22orf42, C22orf46P, C2CD2, C2CD2L, C2CD3, C2CD4A, C2CD4B, C2CD4C, C2CD4D, C2CD5, C2orf15, C2orf42, C2orf68, C2orf69, C2orf72, C2orf76, C2orf78, C2orf81,
C3, C3AR1, C3orf18, C3orf38, C3orf52, C3orf62, C3orf70, C3orf80, C3P1, C4BPA, C4BPB, C4orf33, C4orf36, C4orf46, C5, C5AR1, C5AR2, C5orf15, C5orf22, C5orf24, C5orf34, C5orf63, C6orf118, C6orf120, C6orf132,
C6orf141, C6orf163, C6orf52, C6orf62, C6orf89, C7orf25, C7orf33, C7orf57, C8A, C8B, C8G, C8orf33, C8orf34, C8orf44, C8orf44-SGK3, C8orf48, C8orf58, C8orf74, C8orf76, C8orf82, C9, C9orf163, C9orf40, C9orf43, C9orf50,
C9orf72, C9orf78, C9orf85, CA1, CA10, CA11, CA12, CA13, CA14, CA2, CA3, CA4, CA5A, CA5B, CA5BP1, CA7, CA8, CA9, CAAP1, CAB39, CAB39L, CABCOCO1, CABIN1, CABLES1, CABLES2,
CABP1, CABP2, CABP4, CABP5, CABP7, CABYR, CACFD1, CACHD1, CACNA1A, CACNA1B, CACNA1C, CACNA1D, CACNA1E, CACNA1F, CACNA1G, CACNA1H, CACNA1I, CACNA1S, CACNA2D1, CACNA2D2, CACNA2D3, CACNA2D4, CACNB1, CACNB2, CACNB3,
CACNB4, CACNG2, CACNG3, CACNG4, CACNG6, CACNG7, CACNG8, CACTIN, CACTIN-AS1, CACUL1, CACYBP, CAD, CADM1, CADM2, CADM3, CADM4, CADPS, CADPS2, CAGE1, CAHM, CALB1, CALB2, CALCA, CALCB, CALCOCO1,
CALCOCO2, CALCR, CALCRL, CALHM1, CALHM2, CALHM3, CALHM5, CALHM6, CALM1, CALM2, CALM3, CALML3, CALML4, CALR, CALR3, CALU, CALY, CAMK1, CAMK1D, CAMK1G, CAMK2A, CAMK2B, CAMK2D, CAMK2G, CAMK2N1,
CAMK2N2, CAMK4, CAMKK1, CAMKK2, CAMKMT, CAMKV, CAMLG, CAMP, CAMSAP1, CAMSAP2, CAMSAP3, CAMTA1, CAMTA2, CAND1, CAND2, CANT1, CANX, CAP1, CAP2, CAPG, CAPN1, CAPN10, CAPN11, CAPN12, CAPN13,
CAPN14, CAPN15, CAPN2, CAPN5, CAPN6, CAPN7, CAPN8, CAPN9, CAPNS1, CAPRIN1, CAPRIN2, CAPS2, CAPZA1, CAPZA2, CAPZB, CARD10, CARD11, CARD14, CARD16, CARD19, CARD6, CARD9, CARF, CARHSP1, CARINH,
CARM1, CARMIL1, CARMIL3, CARMN, CARNMT1, CARNS1, CARS1, CARS2, CARTPT, CASC15, CASC2, CASC3, CASD1, CASK, CASKIN1, CASKIN2, CASP10, CASP2, CASP3, CASP4, CASP6, CASP7, CASP8, CASP8AP2, CASP9,
CASR, CASS4, CAST, CASTOR1, CASTOR3P, CASZ1, CAT, CATIP, CATSPER2P1, CATSPER3, CATSPER4, CATSPERB, CATSPERD, CATSPERE, CATSPERG, CAV1, CAV2, CAV3, CAVIN4, CBARP, CBFA2T2, CBFA2T3, CBFB, CBL, CBLB,
CBLC, CBLIF, CBLL1, CBLN1, CBLN3, CBLN4, CBR1, CBR3, CBR4, CBS, CBX1, CBX2, CBX3, CBX3P2, CBX4, CBX5, CBX6, CBX7, CBX8, CBY1, CBY3, CC2D1A, CC2D1B, CC2D2A, CC2D2B,
CCAR1, CCAR2, CCBE1, CCDC102A, CCDC102B, CCDC106, CCDC107, CCDC110, CCDC112, CCDC116, CCDC117, CCDC12, CCDC120, CCDC121, CCDC122, CCDC124, CCDC126, CCDC127, CCDC13, CCDC134, CCDC136, CCDC137, CCDC138, CCDC14, CCDC140,
CCDC142, CCDC146, CCDC148, CCDC15, CCDC150, CCDC152, CCDC154, CCDC157, CCDC158, CCDC159, CCDC160, CCDC162P, CCDC163, CCDC166, CCDC167, CCDC169, CCDC169-SOHLH2, CCDC17, CCDC170, CCDC171, CCDC172, CCDC174, CCDC175, CCDC177, CCDC178,
CCDC18, CCDC180, CCDC181, CCDC184, CCDC185, CCDC186, CCDC191, CCDC196, CCDC197, CCDC22, CCDC24, CCDC25, CCDC28A, CCDC28B, CCDC3, CCDC32, CCDC33, CCDC34, CCDC38, CCDC39, CCDC40, CCDC42, CCDC43, CCDC47, CCDC50,
CCDC51, CCDC57, CCDC59, CCDC6, CCDC60, CCDC61, CCDC62, CCDC63, CCDC66, CCDC68, CCDC69, CCDC7, CCDC70, CCDC71, CCDC71L, CCDC74B, CCDC77, CCDC78, CCDC8, CCDC80, CCDC81, CCDC82, CCDC83, CCDC85A, CCDC85B,
CCDC85C, CCDC86, CCDC87, CCDC88A, CCDC88B, CCDC88C, CCDC9, CCDC90B, CCDC92, CCDC93, CCDC97, CCDC9B, CCER1, CCK, CCKAR, CCKBR, CCL15, CCL16, CCL19, CCL2, CCL20, CCL22, CCL24, CCL26, CCL27,
CCL5, CCM2, CCM2L, CCN1, CCN2, CCN3, CCNA1, CCNA2, CCNB1, CCNB1IP1, CCNB2, CCNC, CCND1, CCND2, CCND3, CCNDBP1, CCNE1, CCNE2, CCNF, CCNG1, CCNG2, CCNH, CCNI, CCNI2, CCNJ,
CCNJL, CCNK, CCNL1, CCNL2, CCNO, CCNP, CCNQ, CCNQP1, CCNT1, CCNT2, CCNYL1, CCP110, CCPG1, CCR1, CCR10, CCR3, CCR4, CCR8, CCR9, CCRL2, CCS, CCSAP, CCSER1, CCSER2, CCT2,
CCT3, CCT4, CCT5, CCT6A, CCT6A2P, CCT6A3P, CCT6B, CCT7, CCT8, CCT8L2, CD101, CD109, CD14, CD151, CD160, CD164, CD164L2, CD177, CD19, CD1D, CD200, CD207, CD209, CD24, CD244,
CD247, CD274, CD276, CD2AP, CD2BP2, CD300A, CD300C, CD300LB, CD300LD, CD300LG, CD302, CD320, CD33, CD34, CD37, CD38, CD3D, CD3G, CD40, CD44, CD46, CD47, CD52, CD53, CD55,
CD58, CD59, CD6, CD63, CD68, CD69, CD7, CD70, CD72, CD74, CD79A, CD79B, CD80, CD81, CD82, CD83, CD8A, CD9, CD93, CD99L2, CD99P1, CDA, CDADC1, CDAN1, CDC123,
CDC14A, CDC14B, CDC16, CDC20, CDC20B, CDC23, CDC25A, CDC25B, CDC25C, CDC26, CDC27, CDC34, CDC37, CDC37L1, CDC40, CDC42, CDC42BPA, CDC42BPB, CDC42BPG, CDC42EP1, CDC42EP2, CDC42EP3, CDC42EP4, CDC42EP5, CDC42SE1,
CDC42SE2, CDC45, CDC5L, CDC6, CDC7, CDC73, CDCA2, CDCA3, CDCA4, CDCA5, CDCA7, CDCA7L, CDCA8, CDCP1, CDCP2, CDH1, CDH10, CDH11, CDH12, CDH13, CDH15, CDH16, CDH18, CDH2, CDH22,
CDH23, CDH24, CDH26, CDH3, CDH4, CDH5, CDH6, CDH7, CDH8, CDH9, CDHR1, CDHR2, CDHR3, CDHR4, CDHR5, CDIN1, CDIP1, CDIPT, CDK1, CDK10, CDK11A, CDK11B, CDK12, CDK13, CDK16,
CDK17, CDK18, CDK19, CDK2, CDK20, CDK2AP1, CDK2AP2, CDK3, CDK4, CDK5, CDK5R1, CDK5R2, CDK5RAP1, CDK5RAP2, CDK5RAP3, CDK6, CDK7, CDK8, CDK9, CDKAL1, CDKL1, CDKL2, CDKL3, CDKL4, CDKL5,
CDKN1A, CDKN1B, CDKN1C, CDKN2A, CDKN2A-AS1, CDKN2AIP, CDKN2B, CDKN2B-AS1, CDKN2C, CDKN2D, CDKN3, CDNF, CDO1, CDON, CDPF1, CDR2, CDR2L, CDRT15P3, CDRT4, CDS1, CDS2, CDT1, CDV3, CDX1, CDX2,
CDX4, CDYL2, CEACAM1, CEACAM16, CEACAM18, CEACAM19, CEACAM20, CEACAM22P, CEACAM4, CEACAM5, CEACAM8, CEBPA, CEBPB, CEBPD, CEBPE, CEBPG, CEBPZ, CECR3, CECR7, CEL, CELA1, CELA2A, CELA2B, CELA3A, CELA3B,
CELF1, CELF3, CELF4, CELF5, CELF6, CELSR1, CELSR2, CELSR3, CEMIP, CEMP1, CENATAC, CEND1, CENPA, CENPB, CENPBD1P, CENPC, CENPE, CENPF, CENPH, CENPI, CENPK, CENPL, CENPM, CENPN, CENPO,
CENPP, CENPQ, CENPS, CENPS-CORT, CENPT, CENPU, CENPV, CENPW, CEP104, CEP112, CEP120, CEP126, CEP131, CEP135, CEP15, CEP152, CEP162, CEP164, CEP170, CEP170B, CEP19, CEP192, CEP20, CEP250, CEP290,
CEP295, CEP350, CEP41, CEP43, CEP44, CEP55, CEP57, CEP57L1, CEP63, CEP68, CEP70, CEP72, CEP76, CEP78, CEP83, CEP85, CEP85L, CEP89, CEP95, CEP97, CEPT1, CER1, CERCAM, CERK, CERKL,
CERS1, CERS2, CERS4, CERS5, CERS6, CERT1, CES1, CES1P1, CES2, CES3, CES4A, CES5AP1, CETN1, CETN2, CETN3, CETN4P, CETP, CFAP100, CFAP107, CFAP119, CFAP141, CFAP144, CFAP157, CFAP161, CFAP184,
CFAP20, CFAP206, CFAP20DC, CFAP210, CFAP221, CFAP263, CFAP276, CFAP298, CFAP299, CFAP300, CFAP36, CFAP410, CFAP418, CFAP43, CFAP44, CFAP45, CFAP46, CFAP47, CFAP52, CFAP53, CFAP57, CFAP58, CFAP61, CFAP65, CFAP68,
CFAP69, CFAP70, CFAP73, CFAP74, CFAP77, CFAP90, CFAP91, CFAP92, CFAP95, CFAP97, CFAP97D1, CFD, CFDP1, CFH, CFL1, CFL1P1, CFL2, CFLAR, CFLAR-AS1, CFP, CFTR, CGAS, CGB1, CGB2, CGB7,
CGGBP1, CGN, CGNL1, CGREF1, CGRRF1, CH25H, CHAC1, CHAC2, CHAD, CHADL, CHAF1A, CHAF1B, CHAMP1, CHAT, CHCHD1, CHCHD10, CHCHD2, CHCHD3, CHCHD4, CHCHD5, CHCHD6, CHCHD7, CHCT1, CHD1, CHD1L,
CHD2, CHD3, CHD4, CHD5, CHD6, CHD7, CHD8, CHD9, CHDH, CHEK1, CHEK2, CHEK2P2, CHERP, CHFR, CHGA, CHGB, CHI3L1, CHI3L2, CHIC1, CHIC2, CHID1, CHKA, CHKB, CHKB-CPT1B, CHL1,
CHLSN, CHM, CHMP1A, CHMP1B, CHMP2A, CHMP2B, CHMP3, CHMP4A, CHMP4B, CHMP4C, CHMP5, CHMP6, CHMP7, CHN1, CHN2, CHORDC1, CHP1, CHP2, CHPF, CHPF2, CHPT1, CHRAC1, CHRD, CHRDL1, CHRDL2,
CHRM1, CHRM2, CHRM4, CHRM5, CHRNA10, CHRNA2, CHRNA3, CHRNA5, CHRNA6, CHRNA7, CHRNA9, CHRNB1, CHRNB2, CHRNB4, CHRND, CHRNE, CHRNG, CHST10, CHST11, CHST12, CHST13, CHST14, CHST15, CHST2, CHST3,
CHST4, CHST5, CHST6, CHST7, CHST8, CHST9, CHSY1, CHSY3, CHTF18, CHTF8, CHTOP, CHUK, CHURC1, CHURC1-FNTB, CIAO1, CIAO2A, CIAO2B, CIAO3, CIAPIN1, CIART, CIB1, CIB2, CIB3, CIBAR1, CIBAR1-DT,
CIBAR2, CIC, CIDEA, CIDEB, CIDEC, CIDECP1, CIITA, CILK1, CILP, CILP2, CIMAP1B, CIMAP1C, CIMAP1D, CIMIP1, CIMIP2B, CIMIP2C, CIMIP5, CIMIP6, CINP, CIP2A, CIPC, CIRBP, CIRBP-AS1, CIROZ, CIRSR,
CISD1, CISD2, CISD3, CISH, CIT, CITED1, CITED2, CITED4, CIZ1, CKAP2, CKAP2L, CKAP4, CKAP5, CKB, CKLF, CKLF-CMTM1, CKM, CKMT2, CKS1B, CKS2, CLASP1, CLASP2, CLASRP, CLBA1, CLCA1,
CLCC1, CLCF1, CLCN1, CLCN2, CLCN3, CLCN4, CLCN5, CLCN6, CLCN7, CLDN1, CLDN11, CLDN12, CLDN14, CLDN15, CLDN19, CLDN2, CLDN23, CLDN24, CLDN3, CLDN4, CLDN5, CLDN6, CLDN7, CLDN8, CLDN9,
CLDND1, CLDND2, CLEC11A, CLEC14A, CLEC16A, CLEC2L, CLEC4G, CLEC4GP1, CLEC9A, CLGN, CLHC1, CLIC2, CLIC3, CLIC4, CLIC6, CLINT1, CLIP1, CLIP2, CLIP3, CLIP4, CLK1, CLK2, CLK3, CLK4, CLLU1-AS1

Gene list: HDAC2
histone deacetylase 2. This gene product belongs to the histone deacetylase family. Histone deacetylases act via the formation of large multiprotein complexes, and are responsible for the deacetylation of lysine residues at the N-terminal regions of core histones (H2A, H2B, H3 and H4). This protein forms transcriptional repressor complexes by associating with many different proteins, including YY1, a mammalian zinc-finger transcription factor. Thus, it plays an important role in transcriptional regulation, cell cycle progression and developmental events. Alternative splicing results in multiple transcript variants. [provided by RefSeq, Apr 2010] (NCBI Entrez Gene Database, 3066)
Link: http://www.ncbi.nlm.nih.gov/gene/3066
